PD128516
Homo sapiens, Probes & Drugs

Targets (10):
- PDE1A (phosphodiesterase 1A): cellular pActivity 5.49
- PDE1B (phosphodiesterase 1B): cellular pActivity 5.49
- PDE1C (phosphodiesterase 1C): cellular pActivity 5.49
- PDE4A (phosphodiesterase 4A): biochemical pActivity 5.85
- PDE4B (phosphodiesterase 4B): biochemical pActivity 5.85
- PDE4C (phosphodiesterase 4C): biochemical pActivity 5.85
- PDE4D (phosphodiesterase 4D): biochemical pActivity 5.85
- PDE5A (phosphodiesterase 5A): biochemical pActivity 4.16
- PDE7A (phosphodiesterase 7A): biochemical pActivity 7.8
- PDE7B (phosphodiesterase 7B): biochemical pActivity 7.8
